SLC4A11 (Homo sapiens): relations recorded in curated interaction databases

SLC4A11 interacts with H3-4 (IntAct/BioGRID) [PMID 30021884]; PRKN (BioGRID) [PMID 35256949]; TAF1 (BioGRID) [PMID 31753913].